Organism: Homo sapiens
Source: ChEA3 tissue library, osteoblast
Content: genes co-expressed with the factor in samples of this tissue

Co-expressed genes (300):
FRS2, SHPRH, ACAP2, BMPR1A, ZBTB10, ZBTB37, RALGAPA1, SNX13, DMXL1, ZYG11B, RB1CC1, JMY, TRAPPC8, MED13, ARHGEF12, WASHC4, DOP1A, SNRK, ZNF776, USP34, ZNF615, VPS13B, ATF2, TDRD3, TRIM13,
RAP2A, IARS1, NHLRC2, CPLANE1, MKLN1, SMAD4, SERAC1, SETX, TBC1D12, PIKFYVE, TNKS2, XRN1, FAM135A, ATAD2B, RAB33B, PTPN4, RP11-113D6.10, VPS50, PTPRG, HECTD1, TMEM106B, BLTP1, ATG2B, ZNF708, ELK4,
RNF180, ZNF81, MIB1, KIDINS220, UBR2, FER, ZNF570, ZNF573, FBXO3, EPS15, ZNF436, MIER1, BRD10, PLEKHM3, ZNF623, ZNF652, DCUN1D1, ZNF529, PTAR1, ZNF181, NF1, N4BP2, ZBTB41, SPAST, BNIP2,
WDR35, KIF27, GSK3B, UBE4A, FAT4, ZNF33A, TOGARAM1, ZNF148, HMBOX1, ZNF17, ELF2, SEPSECS, BRWD1, LNPEP, ARHGAP12, TTBK2, GAB1, AHR, FBXO25, SOS2, INO80D, ZNF322, KMT2C, PPM1A, SLC30A4,
HMCN1, RESF1, CDC42BPA, ZSCAN23, ATM, ZNF510, FBXL4, ZRANB1, OTULIN, HIPK3, SPG11, ZFYVE16, NCOA2, ZZZ3, SKIC3, TRPM7, SMG1, DENND4C, ARHGAP5, USP9X, VPS13D, ZNF836, JMJD1C, NCKAP1, ZNF484,
CAPN7, ZNF566, ZXDB, ZNF91, ZMYM5, HYCC2, DPP8, WDR7, SLC30A7, ANKRD50, SEL1L, ANKIB1, RO60, ZNF638, MORC3, SCAF11, PDS5A, ZSCAN31, CARF, SNX14, MYNN, TBC1D5, PDZD8, USP45, PIK3C2A,
TAOK1, S100PBP, DENND1B, CENPC, ZNF136, TRAPPC11, RBM12B, TBCEL, ESYT2, MAN1A2, ZNF800, CASD1, ZNF780B, SGMS1, RAB11FIP1P1, ZMYM2, MPDZ, B3GALNT2, ZNF417, ZNF254, TECRL, DNAJB14, PALS2, RP11-484L7.2, CMTR2,
ATL3, PHF20L1, ANKRD18EP, NUFIP2, FCHO2, VPS8, MYO9A, ANKRD36, RNF139, TCP11L2, ERCC6L2, ULK2, WDFY3, MAP3K2, APPBP2, ZNF518A, DST, NR1D2, POFUT3, TEX35, CAMSAP2, SRGAP2C, HECTD2, ZBTB11, HCFC2,
SESTD1, ZFYVE9, TULP4, CYP1B1, MICU3, RNF217, ZNF441, SOX4, FBXL3, PHC3, IDE, RNF19A, MATCAP2, ZNF354C, HACE1, NAA30, ZC3H11A, ETAA1, DNAJC13, RBMS3, ATMIN, EPC2, TNKS, WDR11, RP11-64D22.1,
SYDE2, DYM, PHKB, FBXL17, ZBTB44, ARID2, LCA5, SLFN5, ZNF737, CLIP4, PFKFB2, LRRC37A16P, SETMAR, EXOC4, RNF13, ADGB, PEX1, LRBA, RIMKLBP2, PRSS23, TXNDC16, SLC66A3, ZNF236, DCAF17, ANGEL2,
COP1, KRABD2, KCNIP4, ASB7, ZNF805, TTC34, DSE, SLC35A5, TRIM33, MON2, SIKE1, IFT70B, CDH11, USP24, VPS13C, INPP4A, CFAP97, CGGBP1, SCYL3, GABPA, ASB8, THADA, KLHL9, CSPP1, CAND1,
UBN2, CHIC1, AC092881.1, POLK, RAB11FIP2, HERC1, ACSL3, PYGO1, TTN, SAXO6, KIAA0825, ARHGAP21, ZNF221, RASGEF1B, CSNK1G3, ZNF613, LATS1, TANK, KANSL1L, SENP6, MACF1, ZBTB14, ZNF782, GALNT1, HAPSTR1

Transcription factor: ZNF624 (zinc finger protein 624)
